Premature canities
Homo sapiens, Enrichr library DisGeNET

Set type: genes associated with a disease
Resource: https://www.disgenet.org

Genes (27):
- ACD (ACD shelterin complex subunit and telomerase recruitment factor)
- ATM (ATM serine/threonine kinase)
- DKC1 (dyskerin pseudouridine synthase 1)
- EDN3 (endothelin 3)
- EDNRB (endothelin receptor type B)
- ELN (elastin)
- FAS (Fas cell surface death receptor)
- KITLG (KIT ligand)
- LMNA (lamin A/C)
- MITF (melanocyte inducing transcription factor)
- MLXIPL (MLX interacting protein like)
- MYO5A (myosin VA)
- PARN (poly(A)-specific ribonuclease)
- PAX3 (paired box 3)
- PTPN22 (protein tyrosine phosphatase non-receptor type 22)
- RAB27A (RAB27A, member RAS oncogene family)
- RECQL4 (RecQ like helicase 4)
- RTEL1 (regulator of telomere elongation helicase 1)
- SNAI2 (snail family transcriptional repressor 2)
- SOX10 (SRY-box transcription factor 10)
- STN1 (STN1 subunit of CST complex)
- TERC (telomerase RNA component)
- TERT (telomerase reverse transcriptase)
- TFAP2A (transcription factor AP-2 alpha)
- TINF2 (TERF1 interacting nuclear factor 2)
- WRN (WRN RecQ like helicase)
- ZMPSTE24 (zinc metallopeptidase STE24)
